GO term: non-motile cilium
Species: Danio rerio
Database: Gene Ontology annotations
Description: A cilium which may have a variable array of axonemal microtubules but does not contain molecular motors.
Identifier: GO:0097730
Synonyms: immotile cilium; nonmotile cilium
Parent terms: is a cilium
Child terms with annotated genes: 9+0 non-motile cilium (38); 9+2 non-motile cilium (5); non-motile cilium membrane (3)
Aspect: cellular component
Evidence codes: IBA biological aspect of ancestor; IDA direct assay; IEA electronic annotation; IMP mutant phenotype

Genes annotated directly (4):
- dync2h1 (dynein cytoplasmic 2 heavy chain 1): located in, IMP PMID:19474410
- dync2li1 (dynein, cytoplasmic 2, light intermediate chain 1): located in, IMP PMID:19474410
- dzip1 (DAZ interacting zinc finger protein 1): located in, IDA PMID:20487519
- nphp4 (nephronophthisis 4): located in, IEA

Genes annotated directly: is active in, IBA (5):
arl13a, arl13b, hyls1, ift122, ift20

Further genes annotated to more specific terms (46):
arl3b, cdc14aa, cdc14ab, cdc14b, cfap410, cib2, cngb3.2, gpr161a, guca1aa, guca1ab.1, guca1ab.2, gucy2d, impg1a, impg1b, lyar, magi2a, magi2b, mc4r, mkks, ocrl, opn1lw1, opn1lw2, opn1mw1, opn1mw2, opn1mw3,
opn1mw4, opn1sw2, pcdh15a, pcdh15b, pdca, pdcb, pde6a, pex6, poc5, rho, rp1l1a, rp1l1b, rsph9, slc24a4b, smo, spata7, tmtopsb, toporsa, toporsb, vcana, wdr19
